# PMC4372481-pone.0122462.s006.xlsx-Down-regualted In res-Unnamed 1

Organism: Homo sapiens
Source: Enrichr library Rummagene signatures
Set type: gene sets mined from supplementary tables of open-access papers
Resource: https://rummagene.com/

Labelled down (511):
HSP90AA1, MCM5, PTMA, SAPCD2, UNG, XPO1, MRPL49, AGR2, SPP1, CD24, CCT6A, TGFBR2, PPIA, JADE2, BCLAF1, PCNA, MRFAP1L1, SMC4, PLAU, ARFGEF1, CHTF8, ACACA, SUN1, E2F1, AHR,
POLD2, SPATS2L, PCDH7, RPL24, FTH1, WEE1, ST3GAL1, RRM1, TACSTD2, CD46, TXNRD1, HNRNPDL, ADGRG6, VSIR, HMGB1, NEDD9, DIAPH1, SACK1H, GPRC5A, CYBA, ALDH1A3, LMNB1, PLXNB2, LAMA5, PPM1G,
KDM1A, VSIG10, TGFB2, NOMO3, ARHGAP23, QSER1, ACLY, TSPAN6, DUSP1, HNRNPF, TPI1, EMP2, TINAGL1, ILRUN, GPC1, MCM7, MUC16, KRT4, GGCT, ATAD2, STAT3, EIF5A, CEACAM5, CBX1, UBE2L3,
PRPF8, EPHA2, CP, SREBF1, ENC1, PURB, F11R, LPCAT1, DBI, EIF4EBP2, YBX1, NR2F2, RABL6, EHBP1L1, ANXA2P2, INSIG1, NDUFB11, DGCR2, NHSL3, ZWINT, LYNX1, CDH1, NCOR2, TSPAN3, IGFBP3,
RPN2, DHFR2, SLC12A2, PROM2, PNN, GOLM1, STIP1, CAMK2G, LTBP3, DHCR7, TM9SF2, CDV3, CCN1, NCAPD3, RBBP4, PSMD2, SNRNP200, KTN1, MEIS2, PGAM1, PSG1, CLSTN1, DDX46, KIF23, FLII,
NR4A1, CLTC, PRPF19, PFN1, SF3B3, TOPBP1, IPO9, NOMO2, TEX261, GABRP, HNRNPA3, PSMB2, PSG4, DYNC1H1, CTSL, COMT, PPT1, KLF10, KRT23, NCAPD2, MKI67, H2BC13, ALDOA, SNX8, FGFR3,
EZR, SYNE2, RALY, MCM3, THBS1, YWHAQ, CEACAM1, KRT80, KLK6, FNDC3B, SSRP1, CTSD, SKAP2, MYH9, KRT8, PKP3, WNT7B, MSLN, ENSA, HMGCS1, CHMP4BP1, ORC4, SMC1A, RCN1, COL12A1,
PDXDC1, DUSP3, EIF4G2, SLC44A2, MAL2, UBN1, NF2, GLG1, ACTR3, AKAP13, ANP32A, TIMP2, VCP, TUBB, TNS3, EPB41L1, SF3B1, ARL6IP1, APLP2, RANBP2, EGR1, UBA1, DERPC, PKM, SF3B2,
CFL1, KRT13, KDELR2, TMED10, CTNND1, CCN2, SETSIP, DHX9, HSPA8, H3-5, THRAP3, NIPSNAP1, LDLR, NOMO1, TP53I11, MCM6, H2AZ1, MYL6, RFWD3, NPLOC4, SF3A1, CYB5B, ARF3, PLEC, MYBL2,
ITPRIPL2, HMGN2, B4GALT5, CELF1, GDE1, DDR1, CNDP2, CCDC80, TNFAIP3, KRT18, GALNT7, SLC25A1, EIF5, TM9SF3, PSG6, NUCKS1, GRHL2, ARFGEF2, S100A9, CACNG4, PSMA4, PCDH19, FDPS, TRIO, NIBAN2,
TOP2A, PSG3, ANXA2, CHD4, DHX15, MORF4L1, SMG1, PARP14, MBTPS1, ANLN, CEACAM7, NUP160, EEF1D, PLK2, DYNC2I2, MAZ, TGFBI, ADAM9, SORL1, NFKBIA, PSMD1, PFN2, ANP32CP, GAPDH, ZMIZ2,
MSH6, WDR1, HMGCR, IGFBP5, CBX6, ST14, CCND1, LYNX1-SLURP2, PTGES3, NONO, NPEPPS, RAD21, G6PD, DDOST, LSS, GALNT2, HMGB2, SPINT1, EIF3B, TPM3, TFRC, AGRN, AP1B1, RAC1, B2M,
HSP90AB1, ELF3, PTPRK, PGD, ZFAND5, LIF, SCD, SYNCRIP, RCC1, MAFK, DDX56, XRCC6, CD276, ERP29, MTHFD1, CDC45, ECE1, MDK, NASP, INTS1, CAPN1, PTGES, PSMD3, RANBP1, SMC2,
NAA50, EIF4G1, FMR1, PACSIN3, SRRM2, TAPBP, CEACAM6, CHMP4B, COTL1, ATP6V0D1, DAG1, PSMC3, ARHGDIB, TUBA1B, CYP1A1, IPO7, CBX5, ID1, H3-3A, EWSR1, CENPF, DEK, ANXA11, SREBF2, ADAM10,
FBLN1, JUP, PDLIM1, HSP90AA4P, HTT, RPLP1, GSTP1, MVD, B4GALT1, PSG8, LY6E, TNFRSF21, HNRNPM, YWHAH, RPS2, GPNMB, EBP, PRKDC, PSMA6, UBB, DDX5, AP2M1, HSP90AB3P, ATP11A, HNRNPA2B1,
PADI3, ACTR2, NUCLEOLIN, OAS3, DSG2, RBM3, RAD23B, NSD2, MACROH2A1, DHRS3, LCP1, MRFAP1, SLC39A1, PDXDC2P, DHCR24, HMGN1, MALL, CBX3, EIF5AL1, DNAJA1, SNRPD3, GSPT1, NCOA7, CTSA, MAP3K14,
TK1, XRCC5, HNRNPD, RBBP7, UBE4B, EPS8L2, PSMA2, ATP6AP1, GSR, TMPO, UBE2L5, CAPN2, CCNB1, SET, TYMS, PAPSS2, LASP1, FDFT1, LDHA, CAPRIN1, H2AZ2, PSG7, TACC3, FASN, CLINT1,
ICMT, PPL, SCNN1A, FOXM1, INF2, MED15, EPHB2, CDC50A, EIF2AK1, YKT6, MATR3, HDAC1, IRF1, LRATD2, TARDBP, P4HB, EMP1, CHCHD2P9, TUBB4B, SRSF5, HNRNPA0, MUC20, DBNL, MLEC, IGF2R,
TNFAIP2, DHFR, ERAP1, F2RL1, HNRNPK, TTYH3, CLDN4, GLYR1, HCFC1, HNRNPR, MCM2, GANAB, BHLHE40, PSMC1, USP22, SDC1, TUG1, SERF2, SMAD3, RXRA, PSMA3, NUP210, CARHSP1, FKBP9, CAST,
PSAP, PSG9, FEN1, KRT7, CTNNA1, PBX1, VOPP1, MCM4, MDC1, ENO1, LGALS3BP, RAB1C, AKT1, F3, TRAF7, TIMELESS, PGAM4, TGOLN2, GOT2, SLC38A10, ADAR, RRM2, PAPOLA, KIF3B, TSPAN14,
KPNB1, FADS1, TFPI2, FOSL2, RAB1B, GRN, CTSV, TMEM106C, LAMP1, CHCHD2, KRT19

Study: PMC4372481
